Organism: Mus musculus
Source: MSigDB 2026.2.Mm, Mammalian Phenotype Ontology

Members (12):
Arhgap18 Efemp2 Klf15 Lox Micu2 Mrtfb Patz1 Slc2a10 Sufu Thsd4 Timp3 Tll1

Gene list: MP_ABNORMAL_DESCENDING_AORTA_MORPHOLOGY
any structural anomaly of the part of the aorta extending from the arch of aorta to the point where it divides into the common iliac arteries
Exact source: MP:0009869
